mrna transcription
Homo sapiens, Harmonizome dataset GO Biological Process Annotations 2015

The cellular synthesis of messenger RNA (mRNA) from a DNA template. (Gene Ontology, GO_0009299)

Link: http://amigo.geneontology.org/amigo/term/GO:0009299
Set type: biological process

Genes (18):
ARNT, C5AR1, DDIT3, DDX5, EREG, FLNA, HIF1A, HIPK3, HSF1, LMO2, MED1, MYOG, POU5F1, PPARD, SOX17, SOX18, SRF, ZBTB1
